Organism: Mus musculus
Source: Alliance of Genome Resources curated wild-type expression
Aspect: anatomical structure

Genes expressed here (19):
- Dpep3 (dipeptidase 3): (TS28, RNA in situ) PMID:20339383
- Foxj2 (forkhead box J2): (TS28, RNA in situ) PMID:11025217
- Stk10 (serine/threonine kinase 10): (TS28, RNA in situ) PMID:8956278
- Spo11 (SPO11 initiator of meiotic double stranded breaks): (TS28, RNA in situ) PMID:10534402; (TS28, RNA in situ) PMID:20339383
- Lyar (Ly1 antibody reactive clone): (TS28, immunohistochemistry) PMID:8491376
- Spi1 (Spi-1 proto-oncogene): (TS28, immunohistochemistry) PMID:17913791
- Kctd19 (potassium channel tetramerisation domain containing 19): (TS28, immunohistochemistry) PMID:33961623
- Meiob (meiosis specific with OB domains): (TS28, RNA in situ) PMID:20339383
- Sh3gl1 (SH3-domain GRB2-like 1): (TS28, RNA in situ) PMID:10816441
- Cdc25b (cell division cycle 25B): (TS28, RNA in situ) PMID:7635051
- Pnldc1 (poly(A)-specific ribonuclease (PARN)-like domain containing 1): (TS28, immunohistochemistry) PMID:27515512
- Ptch2 (patched 2): (TS28, RNA in situ) PMID:9811851
- Cdc25a (cell division cycle 25A): (TS28, RNA in situ) PMID:7635051
- Ksr1 (kinase suppressor of ras 1): (TS28, immunohistochemistry) PMID:12133899
- Smc5 (structural maintenance of chromosomes 5): (TS28, RNA in situ) PMID:20339383
- Prss21 (serine protease 21): (TS28, RNA in situ) PMID:11259427
- Usp25 (ubiquitin specific peptidase 25): (TS28, RNA in situ) PMID:10644437
- Zscan21 (zinc finger and SCAN domain containing 21): (TS28, RNA in situ) PMID:1284028
- Cxxc1 (CXXC finger protein 1): (TS28, western) PMID:32094118

Structure: secondary spermatocyte
Identifier: EMAPA:35757
Parent terms: part of spermatocyte
